Organism: Homo sapiens
Source: Human Reference Atlas ASCT+B tables
Organ: pancreas

Gene markers (3):
Synaptophysin, Tryptophan hydroxylase 1, Chromogranin A

Cell type: Enterochromaffin cell, pancreas
Located in: Intercalated duct
